acute disseminated encephalomyelitis
Xenopus tropicalis, Alliance of Genome Resources disease annotations

An encephalomyelitis characterized by inflammation located in brain and located in spinal cord that damages myelin. It usually occurs after viral infection, but also following vaccination, bacterial or parasitic infection.

Identifier: DOID:639
Synonyms: acute disseminated encephalitis; acute disseminated encephalomyelitides; ADEM; postexanthem encephalomyelitis; postinfectious encephalomyelitis
Parent terms: is a encephalomyelitis; is a Demyelinating Autoimmune Diseases, CNS; is a viral infectious disease
Evidence codes: IEA electronic annotation

Associated genes (3):
- mhc2-dab (major histocompatibility complex, class II, DA beta): implicated via orthology, IEA based on HLA-DQB1 (Hsa), HLA-DRB1 (Hsa), HLA-DRB5 (Hsa)
- nefl (neurofilament light chain): marker via orthology, IEA based on NEFL (Hsa)
- ifng (interferon gamma): marker via orthology, IEA based on IFNG (Hsa)
